H2AC25 (Homo sapiens): relations recorded in curated interaction databases

H2AC25 interacts with ATF2 (BIND) [PMID 15546613]; CAMK2A (IntAct/BioGRID) [PMID 31980649]; CBX5 (BioGRID) [PMID 11336697]; CHD1L (IntAct/DIP/BioGRID) [PMID 19666485]; CIT (BioGRID) [PMID 31586073]; DDRGK1 (BioGRID) [PMID 32807901]; DDX3X (IntAct) [PMID 22810585]; DNTTIP2 (BioGRID) [PMID 12786946]; DYRK1A (BioGRID) [PMID 30773093]; E2F1 (BIND) [PMID 11799066, 11799067, 15706352, 15731768]; E2F2 (BIND) [PMID 15706352]; E2F3 (BIND) [PMID 15706352]; E2F4 (BIND) [PMID 11799066, 11799067, 15525513, 15706352, 15782160, 15861133]; EGR2 (BIND) [PMID 11909874]; EGR3 (BIND) [PMID 11909874]; ELK4 (IntAct/BioGRID) [PMID 31980649]; FOXM1 (BIND) [PMID 15654331]; H2AC18 (DIP) [PMID 19666485]; H2AC19 (DIP) [PMID 19666485]; H2AC4 (BioGRID) [PMID 27248496]; H2AC8 (BioGRID) [PMID 27248496]; H2AX (DIP) [PMID 19666485]; H2AZ1 (DIP) [PMID 19666485]; H2BC12 (DIP) [PMID 19666485]; H2BC3 (DIP) [PMID 19666485].
H2AC25 interacts with H3-3A (DIP) [PMID 19666485]; H3-3B (DIP) [PMID 19666485]; H3-4 (BioGRID) [PMID 22606318]; H4C1 (BioGRID) [PMID 30804502]; H4C11 (BioGRID) [PMID 30804502]; H4C12 (BioGRID) [PMID 30804502]; H4C13 (BioGRID) [PMID 30804502]; H4C14 (BioGRID) [PMID 30804502]; H4C15 (BioGRID) [PMID 30804502]; H4C16 (BioGRID) [PMID 30804502]; H4C2 (BioGRID) [PMID 30804502]; H4C3 (BioGRID) [PMID 30804502]; H4C4 (BioGRID) [PMID 30804502]; H4C5 (BioGRID) [PMID 30804502]; H4C6 (BioGRID) [PMID 30804502]; H4C8 (BioGRID) [PMID 30804502]; H4C9 (BioGRID) [PMID 30804502]; HEXIM1 (BioGRID) [PMID 29845934]; HNRNPD (BioGRID) [PMID 26318153]; HSF2BP (IntAct/BioGRID) [PMID 32296183]; ITGA4 (BioGRID) [PMID 22623428]; JARID2 (BIND) [PMID 15542826]; JUN (BIND) [PMID 15546613]; KDM5A (BIND) [PMID 15949438]; KPNA4 (IntAct) [PMID 22810585].
H2AC25 interacts with KRTAP10-3 (BioGRID) [PMID 25416956]; LARP7 (BioGRID) [PMID 29845934]; MBD1 (BIND) [PMID 14633992]; MCM2 (BioGRID) [PMID 25963833]; MCM5 (BioGRID) [PMID 25963833]; MECP2 (BIND) [PMID 14633992]; MED6 (BIND) [PMID 15808511]; MEPCE (BioGRID) [PMID 29845934]; METTL14 (BioGRID) [PMID 36597993]; MYLK2 (IntAct/BioGRID) [PMID 31980649]; NDUFV2 (IntAct) [PMID 32814053]; NEK4 (IntAct/BioGRID) [PMID 25798074]; PARP1 (BIND/DIP) [PMID 15808511, 19666485]; PARP2 (DIP) [PMID 19666485]; PINK1 (BioGRID) [PMID 31300519]; POLR2A (BIND) [PMID 15899964]; PRKCB (IntAct/BioGRID) [PMID 31980649]; RAD18 (BioGRID) [PMID 31076518]; RALBP1 (IntAct/BioGRID) [PMID 31980649]; RB1 (BIND) [PMID 15949438]; RBL2 (BIND) [PMID 15525513, 15861133]; RHOBTB1 (BIND) [PMID 15949438]; RNF168 (IntAct/DIP) [PMID 26503038]; RNF2 (BioGRID) [PMID 24457600]; RPA3 (DIP) [PMID 19666485].
H2AC25 interacts with RPS27A (DIP) [PMID 20080676, 21706008]; RPS6KA3 (IntAct/BioGRID) [PMID 31980649]; RPS6KA5 (HPRD) [PMID 15010469]; SMARCA4 (BIND) [PMID 15780937]; SNIP1 (BioGRID) [PMID 30404004]; SSRP1 (IntAct/DIP) [PMID 24352239]; SUPT16H (IntAct/DIP) [PMID 24352239]; TAF1 (BIND) [PMID 15899964, 15988478]; TCL1A (BioGRID/HPRD) [PMID 16189514]; THRA (BIND) [PMID 15808511]; TRIM67 (BioGRID) [PMID 36215168]; UBA52 (DIP) [PMID 20080676, 21706008]; UBB (DIP) [PMID 20080676, 21706008]; UBC (IntAct/DIP) [PMID 20080676, 21706008]; UBE2B (IntAct/DIP) [PMID 20080676]; VIRMA (BioGRID) [PMID 29507755]; XRCC5 (DIP) [PMID 19666485]; XRCC6 (DIP) [PMID 19666485]; ZBTB33 (BIND) [PMID 15543138]; ZRANB1 (BioGRID) [PMID 35944360].